Gene list: GOMF_WATER_TRANSMEMBRANE_TRANSPORTER_ACTIVITY
Species: Mus musculus
Database: MSigDB 2026.2.Mm, GO molecular function
Description: water transmembrane transporter activity
Exact source: GO:0005372

Members (15):
- Slc14a1 (solute carrier family 14 (urea transporter), member 1)
- Aqp4 (aquaporin 4)
- Aqp9 (aquaporin 9)
- Aqp7 (aquaporin 7)
- Aqp3 (aquaporin 3)
- Aqp8 (aquaporin 8)
- Aqp12 (aquaporin 12)
- Aqp6 (aquaporin 6)
- Aqp5 (aquaporin 5)
- Slc4a11 (solute carrier family 4, sodium bicarbonate transporter-like, member 11)
- Slc5a1 (solute carrier family 5 (sodium/glucose cotransporter), member 1)
- Mip (major intrinsic protein of lens fiber)
- Aqp11 (aquaporin 11)
- Aqp1 (aquaporin 1)
- Aqp2 (aquaporin 2)
